WHRN (Homo sapiens): relations recorded in curated interaction databases

WHRN interacts with ANKRD28 (IntAct/BioGRID) [PMID 27173435]; BEND7 (IntAct/BioGRID) [PMID 32296183]; BMI1 (IntAct/BioGRID) [PMID 32296183]; CASK (IntAct/HPRD) [PMID 12641734, 22117215]; COL17A1 (IntAct/BioGRID) [PMID 32296183]; DDIT4L (IntAct) [PMID 32296183]; EFHC1 (IntAct/BioGRID) [PMID 32296183]; GOLGA2 (IntAct/BioGRID) [PMID 32296183]; GPSM2 (IntAct/BioGRID) [PMID 32296183]; HEMGN (BioGRID) [PMID 32296183]; HSP90AB2P (IntAct/BioGRID) [PMID 27173435]; KEAP1 (IntAct/BioGRID) [PMID 32296183]; LRP4 (IntAct/BioGRID/HPRD) [PMID 12421765]; LRRC4C (HPRD) [PMID 15590698]; MCC (IntAct/BioGRID) [PMID 27173435]; MYO15A (HPRD) [PMID 15590698]; MYO7A (HPRD) [PMID 15590698]; NEK4 (IntAct/BioGRID) [PMID 25798074]; PXN (IntAct/BioGRID) [PMID 27173435, 32296183]; RPS6KA1 (BioGRID) [PMID 30726710]; SPC24 (IntAct/BioGRID) [PMID 32296183]; TBK1 (IntAct/BioGRID) [PMID 27173435]; TBKBP1 (IntAct/BioGRID) [PMID 27173435]; TPRN (IntAct/BioGRID) [PMID 32296183]; VIM (IntAct/BioGRID) [PMID 27173435].
WHRN interacts with WDTC1 (IntAct/BioGRID) [PMID 27173435]; XPNPEP3 (IntAct/BioGRID) [PMID 27173435].
WHRN is in a complex with ADGRV1 (IntAct/CORUM) [PMID 14681455, 25406310, 33193648]; PDZD7 (IntAct/CORUM) [PMID 14681455, 25406310, 33193648]; USH2A (IntAct/CORUM) [PMID 14681455, 25406310, 33193648].